Organism: Homo sapiens
Source: Enrichr library lncHUB lncRNA Co-Expression
Set type: genes whose expression correlates most with the named gene across public RNA-seq samples
Resource: https://amp.pharm.mssm.edu/lnchub/

Genes (100):
- ANKRD30BL (ankyrin repeat domain 30B like)
- ASB18 (ankyrin repeat and SOCS box containing 18)
- BCL2L2-PABPN1 (BCL2L2-PABPN1 readthrough)
- BRICD5 (BRICHOS domain containing 5)
- C17orf113 (chromosome 17 open reading frame 113)
- C20orf203 (chromosome 20 open reading frame 203)
- CAPN12 (calpain 12)
- CATSPER4 (cation channel sperm associated 4)
- CBLL2 (Cbl proto-oncogene like 2)
- CD160 (CD160 molecule)
- CRX (cone-rod homeobox)
- CRYGA (crystallin gamma A)
- CST8 (cystatin 8)
- CYLC2 (cylicin 2)
- DAND5 (DAN domain BMP antagonist family member 5)
- DAOA (D-amino acid oxidase activator)
- DEFB105A (defensin beta 105A)
- DEFB118 (defensin beta 118)
- DEPDC4 (DEP domain containing 4)
- DKKL1 (dickkopf like acrosomal protein 1)
- DOC2A (double C2 domain alpha)
- DUSP19 (dual specificity phosphatase 19)
- EVA1B (eva-1 homolog B)
- EXD1 (exonuclease 3'-5' domain containing 1)
- FAM221B (family with sequence similarity 221 member B)
- FGF23 (fibroblast growth factor 23)
- GALNTL5 (polypeptide N-acetylgalactosaminyltransferase like 5)
- GJD4 (gap junction protein delta 4)
- GLT6D1 (glycosyltransferase 6 domain containing 1)
- GOLGA6A (golgin A6 family member A)
- GOLGA6B (golgin A6 family member B)
- GOLGA6C (golgin A6 family member C)
- GOLGA6D (golgin A6 family member D)
- GOLGA6L2 (golgin A6 family like 2)
- GOLGA8F (golgin A8 family member F)
- GOLGA8G (golgin A8 family member G)
- GSTT4 (glutathione S-transferase theta 4)
- GVQW3 (GVQW motif containing 3)
- HSF4 (heat shock transcription factor 4)
- IL23R (interleukin 23 receptor)
- KCNJ14 (potassium inwardly rectifying channel subfamily J member 14)
- KIR3DX1 (killer cell immunoglobulin like receptor, three Ig domains X1 (pseudogene))
- LENG9 (leukocyte receptor cluster member 9)
- LRRC72 (leucine rich repeat containing 72)
- LYPD4 (LY6/PLAUR domain containing 4)
- MINAR2 (membrane integral NOTCH2 associated receptor 2)
- MIP (major intrinsic protein of lens fiber)
- MSANTD1 (Myb/SANT DNA binding domain containing 1)
- NCR1 (natural cytotoxicity triggering receptor 1)
- NEK5 (NIMA related kinase 5)
- NFILZ (NFIL3 like basic leucine zipper)
- NPIPA8 (nuclear pore complex interacting protein family member A8)
- NPIPB7 (nuclear pore complex interacting protein family member B7)
- NTMT2 (N-terminal Xaa-Pro-Lys N-methyltransferase 2)
- OR10K1 (olfactory receptor family 10 subfamily K member 1)
- OR10K2 (olfactory receptor family 10 subfamily K member 2)
- OR2AT4 (olfactory receptor family 2 subfamily AT member 4)
- OR2B3 (olfactory receptor family 2 subfamily B member 3)
- OR4D2 (olfactory receptor family 4 subfamily D member 2)
- OR4K2 (olfactory receptor family 4 subfamily K member 2)
- OR5A1 (olfactory receptor family 5 subfamily A member 1)
- OR5AP2 (olfactory receptor family 5 subfamily AP member 2)
- OR5W2 (olfactory receptor family 5 subfamily W member 2)
- OR6C65 (olfactory receptor family 6 subfamily C member 65)
- OR6C76 (olfactory receptor family 6 subfamily C member 76)
- OR6S1 (olfactory receptor family 6 subfamily S member 1)
- OR7A17 (olfactory receptor family 7 subfamily A member 17)
- OR8K1 (olfactory receptor family 8 subfamily K member 1)
- OR9Q1 (olfactory receptor family 9 subfamily Q member 1)
- P2RY11 (purinergic receptor P2Y11)
- PCDHB1 (protocadherin beta 1)
- PPP5D1P (PPP5 tetratricopeptide repeat domain containing 1, pseudogene)
- PROP1 (PROP paired-like homeobox 1)
- PRSS37 (serine protease 37)
- RBMX2 (RNA binding motif protein X-linked 2)
- SCLT1 (sodium channel and clathrin linker 1)
- SEC14L3 (SEC14 like lipid binding 3)
- SHOX (SHOX homeobox)
- SLC19A4P (solute carrier family 19 member 4, pseudogene)
- SLC22A14 (solute carrier family 22 member 14)
- SLC35G3 (solute carrier family 35 member G3)
- SLC35G4 (solute carrier family 35 member G4)
- SLC35G5 (solute carrier family 35 member G5)
- SPATA3 (spermatogenesis associated 3)
- SPATA31D4 (SPATA31 subfamily D member 4)
- SPATA4 (spermatogenesis associated 4)
- SPMAP1 (sperm microtubule associated protein 1)
- SREK1IP1 (SREK1 interacting protein 1)
- STPG2 (sperm tail PG-rich repeat containing 2)
- TAAR5 (trace amine associated receptor 5)
- TEX51 (testis expressed 51)
- TEX54 (testis expressed 54)
- TMEM225 (transmembrane protein 225)
- TMEM271 (transmembrane protein 271)
- TMPRSS12 (transmembrane serine protease 12)
- TRIM64C (tripartite motif containing 64C)
- TRIM75 (tripartite motif containing 75)
- UBE3D (ubiquitin protein ligase E3D)
- UBXN11 (UBX domain protein 11)
- ZIM3 (zinc finger imprinted 3)

Gene set: LINC02271
